Protein-transporting atpases (PTA)
Drosophila melanogaster, FlyBase gene groups

Identifier: FBgg0001722
Parent terms: subgroup of Atpase-coupled translocases (ATPASETT); subgroup of Protein translocases (PTMI)

Members (3):
- Hsc70-5 (Heat shock protein 70 cognate 5)
- Bcs1 (Bcs1 chaperone)
- Hsc70-3 (Heat shock protein 70 cognate 3)
